microRNA set: GO0051051 negative regulation of transport
Species: Homo sapiens
Database: miEAA, miRWalk GO mature

microRNAs (8):
hsa-miR-455-3p, hsa-miR-31-3p, hsa-miR-320a-3p, hsa-miR-425-5p, hsa-miR-30a-5p, hsa-miR-145-5p, hsa-miR-484, hsa-miR-155-5p
